# Rheb mediated signaling pathway

Organism: Rattus norvegicus
Source: Rat Genome Database Pathway Ontology annotations
Evidence codes: TAS traceable author statement

The Rheb family of proteins plays an essential role in the regulation of cell growth and cell cycle. Rheb could be a mediator of the mTOR signaling pathway. The results have been shown for Drosophila but remained to be established for mammals.

Genes annotated directly (1):
- Rheb (Ras homolog, mTORC1 binding): TAS PMID:15240005

Identifier: PW:0000246
Parent terms: is a Ras family mediated signaling pathway
